Organism: Schizosaccharomyces pombe
Source: PomBase single-locus phenotype annotations

Genes whose perturbation gives this phenotype (1):
- lcf2 (long-chain-fatty-acid-CoA ligase): lcf2delta (deletion, Enzyme assay data) PMID:18071249

Phenotype: normal palmitoyl-CoA ligase activity
A molecular function phenotype in which the observed rate of palmitoyl-CoA ligase activity is normal (i.e. indistinguishable from wild type).
Identifier: FYPO:0001295
Synonyms: normal palmitoyl-CoA synthetase activity
Parent terms: is a normal catalytic activity
